Organism: Homo sapiens
Source: Enrichr library Rummagene transcription factors
Set type: gene sets mined from supplementary tables of open-access papers
Resource: https://rummagene.com/

Genes (180):
HSPH1, CISD1, POU6F1, TRIP12, FAHD1, CLTC, EIF3K, LNX2, MLLT3, PREPL, CIB1, RBBP7, LDHB, HMOX2, STARD8, YEATS4, ACO2, MDH2, TM9SF2, SRR, SELPLG, MCTS1, ANAPC5, NF2, CC2D1A,
TIAL1, NDUFB9, NFX1, LRRC20, TMEM268, RPS28, REV3L, ARHGAP45, RFC2, BET1, ARHGEF10L, MAP2K7, NDUFS1, MRPL51, ADAM8, TIPIN, ACTR6, CCDC34, VDAC1, NDUFS2, H3C15, WASHC2A, THAP7, STUB1, PRELID1,
GLRX2, TOP2B, ATP5F1EP2, ANGEL2, GPCPD1, CDC23, HACE1, FBXW9, TIMM8B, PHOSPHO2, METTL8, VCF1, AKTIP, PYCR3, SPART, NFS1, CBX5, FES, FAIM, CLCN4, FLOT2, HAUS4, YPEL5, H3C14, RALBP1,
ORMDL1, MCAT, B4GALT6, LSM14B, STIM1, DAZAP2, GTF2I, HMGCL, MANBA, ZNF746, AAK1, TRIAP1, SEC24D, MSH2, SPG21, CTNNBIP1, IMPA1, YIPF2, CXCR4, UBE2O, TINF2, TPRG1L, CUL7, GNPDA1, SLC12A9,
PHB2, OTULINL, UGDH, ZCCHC17, MRPS35, NUCB2, SGPP1, CTPS2, UBE2R2, FAM53A, GPATCH8, PLA2G6, MLST8, AGAP1, PHF23, MTRES1, NBR1, XRCC6, NANS, NTHL1, MCM3AP, POLR3K, SMARCC1, OGFOD2, RECQL,
KCNK13, EI24, ACAD10, COMT, WASHC2C, PLD3, PRKRA, MSH6, FH, SLC25A13, ERP29, COMMD6, ENTREP3, PGM1, HEXD, SCARB2, PDCD4, C2CD2L, SUMF1, DEXI, HIBCH, CSTF3, PPM1M, TPD52L2, PNN,
SLC33A1, NDUFB10, EPN1, SFXN1, SLC25A20, CD320, PKIB, PLEKHO1, GINS1, PCTP, CD99L2, ATP5F1E, RBX1, IMPACT, ORMDL3, SLC19A2, ZNF451, NUDCD2, SNRNP25, SLC16A3, RRAGC, EPB41, ELOVL5, BACE1, BAD,
CHCHD7, PER3, GDI2, ZC3H8, H3C13

Set: PMC6543837-Table 9.XLSX-In Vivo M2 LPS--Supplementary Table 9 IRF6
Study: PMC6543837
